Organism: Homo sapiens
Source: Harmonizome dataset GO Molecular Function Annotations 2023
Set type: molecular function
Association: gene-molecular function associations from curated gene annotations
Measurement: association by literature curation

Genes (35):
- MBIP (MAP3K12 binding inhibitory protein 1)
- AHSG (alpha 2-HS glycoprotein)
- ITPRIP (inositol 1,4,5-trisphosphate receptor interacting protein)
- SOCS3 (suppressor of cytokine signaling 3)
- RHOH (ras homolog family member H)
- SPRY4 (sprouty RTK signaling antagonist 4)
- PARVA (parvin alpha)
- NCK1 (NCK adaptor protein 1)
- DNAJC3 (DnaJ heat shock protein family (Hsp40) member C3)
- MAPK8IP1 (mitogen-activated protein kinase 8 interacting protein 1)
- GSKIP (GSK3B interacting protein)
- CDKN1B (cyclin dependent kinase inhibitor 1B)
- WARS1 (tryptophanyl-tRNA synthetase 1)
- CDK1 (cyclin dependent kinase 1)
- HEXIM1 (HEXIM P-TEFb complex subunit 1)
- DUSP19 (dual specificity phosphatase 19)
- YWHAB (tyrosine 3-monooxygenase/tryptophan 5-monooxygenase activation protein beta)
- SH3BP5L (SH3 binding domain protein 5 like)
- TAOK3 (TAO kinase 3)
- NPM1 (nucleophosmin 1)
- FZR1 (fizzy and cell division cycle 20 related 1)
- PRKRIP1 (PRKR interacting protein 1)
- CDKN1C (cyclin dependent kinase inhibitor 1C)
- SNCA (synuclein alpha)
- PPP1R1B (protein phosphatase 1 regulatory inhibitor subunit 1B)
- SOCS1 (suppressor of cytokine signaling 1)
- DUS2 (dihydrouridine synthase 2)
- TRIB1 (tribbles pseudokinase 1)
- CDKN1A (cyclin dependent kinase inhibitor 1A)
- SH3BP5 (SH3 domain binding protein 5)
- QARS1 (glutaminyl-tRNA synthetase 1)
- GMFG (glia maturation factor gamma)
- GMFB (glia maturation factor beta)
- SMCR8 (SMCR8-C9orf72 complex subunit)
- LRP6 (LDL receptor related protein 6)

Set: kinase inhibitor activity
Stops, prevents or reduces the activity of a kinase, an enzyme which catalyzes of the transfer of a phosphate group, usually from ATP, to a substrate molecule. (Gene Ontology, GO_0019210)
Link: http://amigo.geneontology.org/amigo/term/GO:0019210
